Organism: Homo sapiens
Source: Human Phenotype Ontology gene annotations

Genes with this phenotype in their diseases (12):
- ABCC6 (ATP binding cassette subfamily C member 6): Generalized arterial calcification of infancy (ORPHA:51608, occasional)
- ANXA5 (annexin A5): pregnancy loss, recurrent, susceptibility to, 3 (OMIM:614391)
- ENPP1 (ectonucleotide pyrophosphatase/phosphodiesterase 1): Generalized arterial calcification of infancy (ORPHA:51608, occasional)
- F12 (coagulation factor XII): Congenital factor XII deficiency (ORPHA:330, occasional)
- F13A1 (coagulation factor XIII A chain): Congenital factor XIII deficiency (ORPHA:331, occasional)
- F13B (coagulation factor XIII B chain): Congenital factor XIII deficiency (ORPHA:331, occasional)
- F2 (coagulation factor II, thrombin): Habitual Abortions (OMIM:614390)
- F5 (coagulation factor V): Habitual Abortions (OMIM:614389)
- HTR1A (5-hydroxytryptamine receptor 1A): menstrual cycle-dependent periodic fever (OMIM:614674, occasional)
- SERPINC1 (serpin family C member 1): Hereditary thrombophilia due to congenital antithrombin deficiency (ORPHA:82, occasional)
- SYCP3 (synaptonemal complex protein 3): spermatogenic failure 4 (OMIM:270960)
- TOP6BL (TOP6B like initiator of meiotic double strand breaks): hydatidiform mole, recurrent, 4 (OMIM:618432)

Phenotype: Recurrent spontaneous abortion
Repeated episodes of abortion (Expulsion of the product of fertilization before completing the term of gestation) without deliberate interference.
Identifier: HP:0200067
Parent terms: is a Pregnancy history
